microRNA set: Sort1
Species: Mus musculus
Database: miEAA, NPInter mature

microRNAs (2):
mmu-miR-122-5p mmu-miR-1938
